embryonic heart tube elongation
Sus scrofa, Gene Ontology annotations

The developmental growth that results in the increase in length of the embryonic heart tube. The embryonic heart tube is an epithelial tube that will give rise to the mature heart.

Identifier: GO:0036306
Parent terms: is a animal gross anatomical part developmental process; part of embryonic heart tube development
Aspect: biological process
Evidence codes: IEA electronic annotation

Genes annotated directly (1):
- TBX20 (T-box transcription factor 20): involved in, IEA
